PMC7299312-pgen.1008601.s017.xlsx-Endo IV DM DE association-Unnamed 9 DMPK
Homo sapiens, Enrichr library Rummagene kinases

Study: PMC7299312
Set type: gene sets mined from supplementary tables of open-access papers
Resource: https://rummagene.com/

Genes (50):
ADAMTSL5 AFF3 ARAP2 ARPP21 ATM ATP8B4 ATP9B C2 CACNA1C CDH8 CNTNAP5 CUX1 DAB1 DCAF12L1 DCAF12L2 DCBLD1 EXOG FBN2 FKBP5 FNDC3B GULP1 IFT38 ITGBL1 MAGI1 MAP3K3
MATK MET NELL1 NONO OSBPL3 PCDH15 PDE1A PDE4DIP PTK2 PTK7 RBMXL2 RECK RIMBP2 RPTOR SBSPON SC5D SH3KBP1 SPOCK3 SYNPO2L TBC1D1 TEDC1 TMEM108 UST VPS35L VPS53
